Organism: Drosophila melanogaster
Source: FlyEnrichr library GO Biological Process GeneRIF
Set type: genes linked to the term through PubMed papers that mention both

Genes (17):
ave, bsk, chic, cnk, Cul3, dpp, Egfr, gcl, Gfrl, Graf, Jarid2, mav, Ret, scaf, Tl, tor, yki

Gene set: transmembrane receptor protein tyrosine kinase signaling pathway (GO:0007169)
